Organism: Aspergillus nidulans FGSC A4
Source: Gene Ontology annotations
Aspect: molecular function
Evidence codes: IBA biological aspect of ancestor; IEA electronic annotation

Genes annotated directly (1):
- ala1: enables, IBA

Genes annotated directly: enables, IEA (7):
ANIA_00705, ANIA_03702, ANIA_03824, ANIA_04584, ANIA_06526, ANIA_10195, ANIA_10393

GO term: aminoacyl-tRNA deacylase activity
The hydrolysis of an incorrectly aminoacylated tRNA.
Identifier: GO:0002161
Synonyms: aminoacyl-tRNA editing activity
Parent terms: is a carboxylic ester hydrolase activity; is a catalytic activity, acting on a tRNA; is a deacylase activity
Child terms with annotated genes: D-aminoacyl-tRNA deacylase activity (1)
